Organism: Homo sapiens
Source: MSigDB 2026.2.Hs, GO biological process

Members (5):
CLN3, OCA2, SLC45A2, SLC7A11, TMEM175

Set: GOBP_LYSOSOMAL_LUMEN_PH_ELEVATION
lysosomal lumen pH elevation
Exact source: GO:0035752
